Organism: Rattus norvegicus
Source: Alliance of Genome Resources disease annotations
Evidence codes: IEA electronic annotation

Associated genes (2):
- Fcgr2a (Fc gamma receptor 2A): implicated via orthology, IEA based on FCGR2A (Hsa)
- Fcgr2al1 (Fc gamma receptor 2A like 1): implicated via orthology, IEA based on FCGR2A (Hsa)

Disease: haemophilus meningitis
A bacterial meningitis that has material basis in Haemophilus influenzae infection.
Identifier: DOID:0080179
Synonyms: Haemophilus influenzae meningitis; Haemophilus influenzae meningitis type B; Haemophilus parainfluenzae Meningitis; Hemophilus influenzae Meningitis Type B; Hemophilus Meningitis; HiB Meninigitis
Parent terms: is a Haemophilus Infections; is a bacterial meningitis
